# epidermis (part 2 of 2)

Organism: Danio rerio
Source: Alliance of Genome Resources curated wild-type expression
Aspect: zebrafish anatomy

A cellular, multilayered epithelium derived from the ectoderm. Zebrafish epidermis consists only of living cells unlike terrestrial vertebrates in which dead, keratinized cells are present.

Genes expressed here, continued:
- ampd3b: (Segmentation:26+ somites, RNA in situ); (Segmentation:20-25 somites, RNA in situ); 5 more
- gsnb: (Pharyngula:High-pec, RNA in situ); (Pharyngula:Prim-5, RNA in situ); 5 more
- snai2: (Pharyngula:Prim-25, RNA in situ); (Segmentation:26+ somites, RNA in situ); 3 more
- lsr: (Pharyngula:High-pec, RNA in situ); (Hatching:Long-pec, RNA in situ); 5 more
- ca2: (Pharyngula:Prim-5, RNA in situ) PMID:17375188; (Hatching:Long-pec, RNA in situ) PMID:16946087; 1 more
- rcn1: (Segmentation:26+ somites, RNA in situ); (Segmentation:20-25 somites, RNA in situ); 1 more
- vgll4b: (Pharyngula:Prim-25, RNA in situ) PMID:29454044; (Hatching:Long-pec, RNA in situ) PMID:29454044
- rgs14a (regulator of G protein signaling 14a): (Segmentation:26+ somites, RNA in situ); (Hatching:Long-pec, RNA in situ); 5 more
- cldn7b: (Pharyngula:Prim-5, RNA in situ); (Segmentation:20-25 somites, RNA in situ); 1 more
- capn9: (Pharyngula:Prim-15, RNA in situ); (Pharyngula:High-pec, RNA in situ); 2 more
- zgc:92360: (Pharyngula:Prim-15, RNA in situ); (Pharyngula:Prim-25, RNA in situ); 5 more
- gnb1a: (Hatching:Long-pec, RNA in situ); (Pharyngula:Prim-5, RNA in situ); 1 more
- nid2a: (Segmentation:20-25 somites, RNA in situ); (Hatching:Long-pec, RNA in situ); 5 more
- dcn: (Pharyngula:Prim-25, RNA in situ); (Segmentation:26+ somites, RNA in situ); 5 more
- cd9b: (Pharyngula:Prim-25, RNA in situ); (Pharyngula:Prim-15, RNA in situ)
- ecrg4a: (Pharyngula:High-pec, RNA in situ); (Hatching:Long-pec, RNA in situ); 1 more
- hmgb1a: (Pharyngula:Prim-5, RNA in situ)
- cast: (Pharyngula:Prim-15, RNA in situ); (Pharyngula:High-pec, RNA in situ); 2 more
- znf703 (zinc finger protein 703): (Segmentation:20-25 somites, RNA in situ); (Pharyngula:Prim-5, RNA in situ); 1 more
- foxb1b: (Pharyngula:Prim-5, RNA in situ) PMID:9683740; (Pharyngula:Prim-25, RNA in situ) PMID:9683740; 2 more
- hmcn1: (Segmentation:26+ somites, RNA in situ); (Pharyngula:Prim-15, RNA in situ); 3 more
- vcam1b: (Pharyngula:Prim-15, RNA in situ); (Pharyngula:Prim-25, RNA in situ); 5 more
- pfn1: (Pharyngula:Prim-25, RNA in situ); (Segmentation:26+ somites, RNA in situ); 7 more
- postna: (Hatching:Long-pec, RNA in situ); (Pharyngula:High-pec, RNA in situ)
- ugp2b: (Segmentation:20-25 somites, RNA in situ); (Pharyngula:Prim-25, RNA in situ); 3 more
- fosl1b: (Hatching:Long-pec, RNA in situ) PMID:36077499
- cki: (Hatching:Long-pec, RNA in situ); (Pharyngula:High-pec, RNA in situ); 3 more
- eda: (Larval:Days 21-29, RNA in situ) PMID:18833299
- col15a1a: (Pharyngula:Prim-5, RNA in situ); (Segmentation:26+ somites, RNA in situ); 1 more
- hdlbpa: (Segmentation:26+ somites, RNA in situ); (Segmentation:20-25 somites, RNA in situ); 1 more
- cct5: (Larval:Day 5, RNA in situ); (Larval:Protruding-mouth, RNA in situ)
- rhbdl2: (Pharyngula:Prim-15, RNA in situ); (Segmentation:20-25 somites, RNA in situ); 3 more
- sb:cb922: (Pharyngula:Prim-25, RNA in situ); (Pharyngula:Prim-15, RNA in situ); 5 more
- pitpnaa: (Pharyngula:Prim-15, RNA in situ); (Segmentation:26+ somites, RNA in situ); 3 more
- mvp: (Hatching:Long-pec, RNA in situ); (Segmentation:20-25 somites, RNA in situ); 5 more
- perp: (Hatching:Long-pec, RNA in situ) PMID:15529176
- wu:fb18f06: (Hatching:Long-pec, RNA in situ); (Pharyngula:Prim-5, RNA in situ); 1 more
- cpne1: (Pharyngula:Prim-15, RNA in situ); (Segmentation:20-25 somites, RNA in situ); 3 more
- mep1a.1: (Adult, RT-PCR) PMID:17516848; (Adult, immunohistochemistry) PMID:20098618
- duox: (Hatching:Long-pec, RNA in situ) PMID:20709024; (Pharyngula:Prim-5, RNA in situ) PMID:20709024; 1 more
- tjp1a: (Pharyngula:Prim-5, RNA in situ) PMID:17632043; (Hatching:Long-pec, RNA in situ) PMID:17632043
- tent5ba: (Pharyngula:Prim-15, RNA in situ); (Segmentation:20-25 somites, RNA in situ); 3 more
- matn4 (matrilin 4): (Pharyngula:Prim-15, RNA in situ); (Hatching:Long-pec, RNA in situ); 2 more
- alox12: (Pharyngula:Prim-25, RNA in situ); (Hatching:Long-pec, RNA in situ); 2 more
- sox4b: (Segmentation:20-25 somites, RNA in situ); (Pharyngula:Prim-5, RNA in situ); 1 more
- stk10: (Pharyngula:Prim-15, RNA in situ); (Segmentation:20-25 somites, RNA in situ); 3 more
- arg2: (Pharyngula:Prim-5, RNA in situ) PMID:17375188
- tjp3: (Hatching:Long-pec, RNA in situ) PMID:17632043; (Pharyngula:Prim-5, RNA in situ) PMID:17632043
- sdf4: (Pharyngula:Prim-5, RNA in situ); (Segmentation:20-25 somites, RNA in situ); 1 more
- cfd: (Hatching:Long-pec, RNA in situ); (Segmentation:20-25 somites, RNA in situ); 6 more
- vgll4l (vestigial like 4 like): (Segmentation:20-25 somites, RNA in situ); (Segmentation:26+ somites, RNA in situ); 8 more
- spint1a: (Segmentation:26+ somites, RNA in situ); (Pharyngula:Prim-15, RNA in situ) PMID:17881499; 10 more
- shbg: (Pharyngula:High-pec, RNA in situ); (Segmentation:26+ somites, RNA in situ); 5 more
- papss2b: (Segmentation:20-25 somites, RNA in situ); (Pharyngula:High-pec, RNA in situ); 5 more
- cotl1: (Pharyngula:Prim-5, RNA in situ); (Segmentation:26+ somites, RNA in situ); 5 more
- arhgef25b: (Pharyngula:Prim-5, RNA in situ); (Pharyngula:Prim-25, RNA in situ); 5 more
- alcama: (Segmentation:20-25 somites, RNA in situ); (Pharyngula:Prim-5, immunohistochemistry) PMID:16750657; 2 more
- atp1b1b: (Larval:Protruding-mouth, RNA in situ) PMID:17375188; (Pharyngula:Prim-5, RNA in situ) PMID:17375188
- clint1a: (Pharyngula:Prim-25, RNA in situ) PMID:19570844
- ntd5: (Larval:Day 5, RNA in situ)
- slc15a4: (Segmentation:26+ somites, RNA in situ); (Segmentation:20-25 somites, RNA in situ); 1 more
- mapk12a: (Pharyngula:Prim-15, RNA in situ); (Segmentation:26+ somites, RNA in situ); 5 more
- si:dkey-85k7.7: (Pharyngula:Prim-15, RNA in situ); (Pharyngula:Prim-25, RNA in situ)
- adka: (Larval:Protruding-mouth, RNA in situ); (Larval:Day 5, RNA in situ); 3 more
- osgn1: (Pharyngula:High-pec, RNA in situ); (Pharyngula:Prim-25, RNA in situ); 2 more
- krt8: (Pharyngula:Prim-15, RNA in situ); (Pharyngula:Prim-5, RNA in situ); 6 more
- copb2: (Pharyngula:Prim-15, RNA in situ); (Pharyngula:Prim-25, RNA in situ)
- aqp3a: (Segmentation:26+ somites, RNA in situ); (Larval:Day 5, RNA in situ); 6 more
- hes1: (Segmentation:20-25 somites, RNA in situ); (Pharyngula:Prim-5, RNA in situ); 1 more
- itga3b (integrin subunit alpha 3b): (Segmentation:26+ somites, RNA in situ); (Segmentation:20-25 somites, RNA in situ); 2 more
- ehd2b (EH domain containing 2b): (Pharyngula:Prim-5, RNA in situ); (Segmentation:20-25 somites, RNA in situ); 1 more
- sri: (Pharyngula:Prim-5, RNA in situ); (Segmentation:20-25 somites, RNA in situ); 1 more
- tp63: (Pharyngula:Prim-25, immunohistochemistry) PMID:19570844; (Larval:Protruding-mouth, immunohistochemistry) PMID:21104292; 4 more
- im:7137633: (Segmentation:20-25 somites, RNA in situ); (Pharyngula:Prim-25, RNA in situ); 3 more
- si:dkey-251i10.2: (Hatching:Long-pec, RNA in situ); (Pharyngula:High-pec, RNA in situ)
- selenot1a: (Segmentation:20-25 somites, RNA in situ); (Segmentation:26+ somites, RNA in situ); 1 more
- dnmt3bb.1: (Pharyngula:Prim-5, RNA in situ); (Segmentation:20-25 somites, RNA in situ); 1 more
- pmm2: (Pharyngula:Prim-5, RNA in situ); (Segmentation:26+ somites, RNA in situ); 1 more
- thbs3a (thrombospondin 3a): (Pharyngula:Prim-5, RNA in situ); (Hatching:Long-pec, RNA in situ); 3 more
- shisa2a (shisa family member 2a): (Pharyngula:Prim-5, RNA in situ); (Segmentation:20-25 somites, RNA in situ); 5 more
- glulb: (Pharyngula:Prim-5, RNA in situ); (Hatching:Long-pec, RNA in situ)
- lima1a: (Segmentation:26+ somites, RNA in situ); (Segmentation:20-25 somites, RNA in situ); 1 more
- ccn1: (Segmentation:20-25 somites, RNA in situ); (Pharyngula:Prim-5, RNA in situ); 5 more
- hps5: (Segmentation:20-25 somites, RNA in situ); (Pharyngula:Prim-5, RNA in situ); 3 more
- mb: (Hatching:Long-pec, RNA in situ) PMID:19378255
- sb:cb878: (Segmentation:26+ somites, RNA in situ); (Pharyngula:Prim-5, RNA in situ); 5 more
- myh9b: (Pharyngula:Prim-25, RNA in situ) PMID:23665442; (Pharyngula:Prim-5, RNA in situ) PMID:23665442; 1 more
- aclya: (Pharyngula:Prim-25, RNA in situ); (Pharyngula:Prim-15, RNA in situ)
- ptges: (Segmentation:26+ somites, RNA in situ); (Pharyngula:Prim-25, RNA in situ); 3 more
- col5a2a: (Larval:Protruding-mouth, RNA in situ); (Pharyngula:Prim-25, RNA in situ); 2 more
- capns1a: (Hatching:Long-pec, RNA in situ); (Pharyngula:Prim-15, RNA in situ); 5 more
- jag2b: (Pharyngula:Prim-15, RNA in situ) PMID:15830385
- capn2b: (Pharyngula:Prim-15, RNA in situ); (Hatching:Long-pec, RNA in situ); 5 more
- llgl2: (Juvenile:Days 30-44, immunohistochemistry) PMID:31015218; (Larval:Day 5, immunohistochemistry) PMID:31015218; 4 more
- selenon: (Pharyngula:Prim-15, RNA in situ); (Hatching:Long-pec, RNA in situ); 5 more
- gbgt1l4: (Hatching:Long-pec, RNA in situ); (Pharyngula:Prim-25, RNA in situ); 5 more
- grna.1: (Larval:Day 5, RNA in situ)
- klf15: (Pharyngula:Prim-15, RNA in situ); (Pharyngula:Prim-5, RNA in situ); 3 more
- sb:eu251: (Segmentation:20-25 somites, RNA in situ); (Segmentation:26+ somites, RNA in situ); 5 more
- ptx3a (pentraxin 3, long a): (Pharyngula:Prim-15, RNA in situ); (Pharyngula:Prim-25, RNA in situ); 3 more
- anxa11b: (Segmentation:26+ somites, RNA in situ); (Pharyngula:Prim-15, RNA in situ); 5 more
- tuba1b: (Larval:Protruding-mouth, RNA in situ); (Hatching:Long-pec, RNA in situ); 2 more
- frem3: (Hatching:Long-pec, RNA in situ); (Hatching:Long-pec, RNA in situ) PMID:19007914; 2 more
- cdon: (Pharyngula:High-pec, RNA in situ); (Pharyngula:Prim-5, RNA in situ); 3 more
- anxa2a: (Hatching:Long-pec, RNA in situ); (Pharyngula:Prim-15, RNA in situ); 5 more
- ywhaz: (Pharyngula:Prim-15, RNA in situ); (Hatching:Long-pec, RNA in situ); 2 more
- hsp90b1: (Pharyngula:Prim-5, RNA in situ); (Segmentation:20-25 somites, RNA in situ); 1 more
- cnn2: (Pharyngula:Prim-5, RNA in situ) PMID:16317011; (Pharyngula:Prim-15, RNA in situ) PMID:16317011
- atp1a1a.2: (Pharyngula:Prim-5, RNA in situ) PMID:17375188
- col2a1b: (Hatching:Long-pec, RNA in situ) PMID:21723274
- chsy1: (Segmentation:20-25 somites, RNA in situ); (Segmentation:26+ somites, RNA in situ); 1 more
- dtnbp1a: (Pharyngula:Prim-5, RNA in situ); (Segmentation:20-25 somites, RNA in situ); 1 more
- carmil1: (Larval:Protruding-mouth, RNA in situ) PMID:26426389; (Pharyngula:Prim-5, RNA in situ) PMID:26426389; 1 more
- uqcrc1: (Pharyngula:Prim-25, RNA in situ); (Hatching:Long-pec, RNA in situ)
- sult6b1: (Segmentation:26+ somites, RNA in situ); (Segmentation:20-25 somites, RNA in situ); 1 more
- tjp2b: (Pharyngula:Prim-5, RNA in situ) PMID:17632043; (Hatching:Long-pec, RNA in situ) PMID:17632043
- dlx3b: (Larval:Protruding-mouth, RNA in situ) PMID:16534783
- plscr3b (phospholipid scramblase 3b): (Pharyngula:Prim-25, RNA in situ); (Hatching:Long-pec, RNA in situ); 1 more
- cyp51a1: (Pharyngula:Prim-25, RNA in situ) PMID:15827125
- id:ibd1255: (Pharyngula:Prim-5, RNA in situ)
- id3: (Segmentation:26+ somites, RNA in situ); (Segmentation:20-25 somites, RNA in situ); 1 more
- col2a1a: (Hatching:Long-pec, RNA in situ) PMID:21723274
- rbp4: (Hatching:Long-pec, RNA in situ) PMID:16929533; (Pharyngula:High-pec, RNA in situ) PMID:16929533; 4 more
- dspa: (Segmentation:20-25 somites, RNA in situ); (Segmentation:26+ somites, RNA in situ); 2 more
- hspb1: (Pharyngula:Prim-15, RNA in situ); (Pharyngula:High-pec, RNA in situ); 2 more
- pde10a: (Segmentation:26+ somites, RNA in situ); (Pharyngula:Prim-5, RNA in situ); 3 more
- fstl1b: (Pharyngula:Prim-25, RNA in situ); (Pharyngula:High-pec, RNA in situ); 5 more
- gpa33a: (Hatching:Long-pec, RNA in situ); (Pharyngula:High-pec, RNA in situ)
- znf365: (Adult, RT-PCR) PMID:29042450; (Pharyngula:Prim-5, immunohistochemistry) PMID:29042450
- pals1a: (Pharyngula:Prim-15, immunohistochemistry) PMID:23027442; (Larval:Protruding-mouth, immunohistochemistry) PMID:23027442
- slc25a3b: (Larval:Day 5, RNA in situ); (Larval:Protruding-mouth, RNA in situ); 1 more
- sb:cb234: (Segmentation:26+ somites, RNA in situ); (Pharyngula:Prim-5, RNA in situ); 1 more
- pudp: (Pharyngula:High-pec, RNA in situ); (Pharyngula:Prim-15, RNA in situ); 5 more
- anxa1a: (Pharyngula:Prim-25, RNA in situ); (Pharyngula:High-pec, RNA in situ); 5 more
- rhag: (Pharyngula:Prim-25, RNA in situ); (Pharyngula:High-pec, RNA in situ); 2 more
- kdelr2b: (Pharyngula:Prim-5, RNA in situ); (Segmentation:20-25 somites, RNA in situ); 1 more
- ckap4: (Pharyngula:Prim-15, RNA in situ); (Hatching:Long-pec, RNA in situ); 5 more
- col6a2: (Segmentation:26+ somites, RNA in situ); (Pharyngula:Prim-25, RNA in situ); 6 more
- si:ch211-166a6.5: (Pharyngula:Prim-5, RNA in situ); (Segmentation:20-25 somites, RNA in situ); 5 more
- naa35: (Larval:Day 5, RNA in situ) PMID:16484612; (Pharyngula:Prim-5, RNA in situ) PMID:16484612; 1 more
- ezrb: (Pharyngula:Prim-25, RNA in situ); (Pharyngula:Prim-15, RNA in situ); 3 more
- foxi3b: (Larval:Protruding-mouth, RNA in situ) PMID:17375188; (Pharyngula:Prim-5, RNA in situ) PMID:17375188
- slc12a7a: (Adult, RNA in situ) PMID:31472116
- kdelr2a: (Segmentation:26+ somites, RNA in situ); (Pharyngula:Prim-5, RNA in situ); 1 more
- tgfb1a: (Segmentation:26+ somites, RNA in situ); (Pharyngula:Prim-15, RNA in situ); 3 more
- tfap2c: (Pharyngula:Prim-5, RNA in situ) PMID:17724731
- abca12: (Pharyngula:Prim-5, RNA in situ); (Segmentation:26+ somites, RNA in situ); 1 more
- colec12: (Pharyngula:Prim-25, RNA in situ); (Pharyngula:Prim-15, RNA in situ); 5 more
- khdrbs1a: (Pharyngula:Prim-25, RNA in situ)
- capns1b: (Segmentation:26+ somites, RNA in situ); (Segmentation:20-25 somites, RNA in situ); 3 more
- edar: (Larval:Days 21-29, RNA in situ) PMID:18833299
- cd151l: (Segmentation:20-25 somites, RNA in situ); (Pharyngula:Prim-5, RNA in situ); 1 more
- sb:cb48: (Pharyngula:Prim-15, RNA in situ); (Pharyngula:Prim-25, RNA in situ); 5 more
- col18a1a: (Pharyngula:Prim-25, RNA in situ); (Pharyngula:High-pec, RNA in situ); 7 more
- rab11al: (Pharyngula:High-pec, RNA in situ); (Pharyngula:Prim-5, RNA in situ); 5 more
- shha: (Larval:Days 21-29, RNA in situ) PMID:18833299
- sb:eu747: (Segmentation:20-25 somites, RNA in situ); (Pharyngula:Prim-5, RNA in situ); 5 more
- bcam: (Pharyngula:Prim-5, RNA in situ); (Segmentation:20-25 somites, RNA in situ); 3 more
- pdlim1: (Pharyngula:Prim-25, RNA in situ); (Hatching:Long-pec, RNA in situ) PMID:17045553; 4 more
- efna1b: (Segmentation:20-25 somites, RNA in situ); (Pharyngula:Prim-25, RNA in situ); 3 more
- pde6gb: (Pharyngula:Prim-25, RNA in situ); (Pharyngula:Prim-15, RNA in situ)
- casr: (Juvenile:Days 30-44, immunohistochemistry) PMID:23911792; (Juvenile:Days 30-44, RNA in situ) PMID:23911792
- im:7138185: (Pharyngula:Prim-25, RNA in situ); (Segmentation:26+ somites, RNA in situ); 5 more
- rrbp1b: (Hatching:Long-pec, RNA in situ); (Segmentation:20-25 somites, RNA in situ); 5 more
- lgals1l1: (Pharyngula:High-pec, RNA in situ); (Pharyngula:Prim-25, RNA in situ); 2 more
- pank2: (Pharyngula:Prim-5, RNA in situ) PMID:26476142; (Hatching:Long-pec, RNA in situ) PMID:26476142
- evpla: (Pharyngula:Prim-25, RNA in situ); (Hatching:Long-pec, RNA in situ); 2 more
- serpinh1b: (Segmentation:20-25 somites, RNA in situ); (Hatching:Long-pec, RNA in situ); 5 more
- pycard (PYD and CARD domain containing): (Segmentation:26+ somites, RNA in situ); (Hatching:Long-pec, RNA in situ); 6 more
- dhrs13l1: (Pharyngula:Prim-15, RNA in situ); (Pharyngula:High-pec, RNA in situ); 5 more
- jun: (Segmentation:20-25 somites, RNA in situ); (Segmentation:26+ somites, RNA in situ); 3 more
- col1a2: (Larval:Days 14-20, RNA in situ) PMID:15272388; (Pharyngula:Prim-15, RNA in situ); 14 more
- cyt1: (Larval:Protruding-mouth, RNA in situ); (Hatching:Long-pec, RNA in situ); 2 more
- pdia3 (protein disulfide isomerase family A, member 3): (Pharyngula:Prim-15, RNA in situ); (Hatching:Long-pec, RNA in situ); 5 more
- ssr1: (Segmentation:20-25 somites, RNA in situ); (Pharyngula:Prim-5, RNA in situ); 1 more
- zgc:92380: (Segmentation:20-25 somites, RNA in situ); (Pharyngula:Prim-25, RNA in situ); 3 more
- sh3bp4a: (Pharyngula:Prim-25, RNA in situ); (Segmentation:26+ somites, RNA in situ); 3 more
- fosb: (Larval:Day 4, RNA in situ) PMID:36077499
- caspb: (Larval:Protruding-mouth, RNA in situ) PMID:29791492; (Hatching:Long-pec, RNA in situ) PMID:29791492; 2 more
- epcam: (Segmentation:26+ somites, RNA in situ); (Pharyngula:High-pec, RNA in situ); 6 more
- msx2b: (Hatching:Long-pec, RNA in situ) PMID:7768177
- pdcd6ip (programmed cell death 6 interacting protein): (Segmentation:20-25 somites, RNA in situ); (Pharyngula:Prim-5, RNA in situ); 5 more
- st14a: (Pharyngula:Prim-15, RNA in situ) PMID:17881499; (Pharyngula:Prim-5, RNA in situ) PMID:17728346
- sb:cb247: (Segmentation:26+ somites, RNA in situ); (Pharyngula:Prim-5, RNA in situ); 1 more
- hk2: (Segmentation:20-25 somites, RNA in situ); (Segmentation:26+ somites, RNA in situ); 1 more
- wnt11: (Pharyngula:Prim-25, RNA in situ); (Hatching:Long-pec, RNA in situ); 5 more
- msx2a (muscle segment homeobox 2a): (Segmentation:20-25 somites, RNA in situ); (Pharyngula:Prim-5, RNA in situ); 3 more
- aldh3b1: (Segmentation:26+ somites, RNA in situ); (Segmentation:20-25 somites, RNA in situ); 1 more
- zgc:111983: (Pharyngula:Prim-15, RNA in situ); (Larval:Day 5, RNA in situ); 1 more
- ndrg1a: (Pharyngula:Prim-5, RNA in situ) PMID:17375188
- hspa5: (Pharyngula:Prim-25, RNA in situ); (Pharyngula:Prim-5, RNA in situ); 3 more
- zgc:101810 (zgc:101810): (Pharyngula:Prim-15, RNA in situ); (Pharyngula:Prim-25, RNA in situ); 5 more
- tcima: (Segmentation:26+ somites, RNA in situ); (Pharyngula:Prim-25, RNA in situ); 3 more
- gdf6a (growth differentiation factor 6a): (Segmentation:20-25 somites, RNA in situ); (Pharyngula:Prim-25, RNA in situ); 5 more
- osbpl7 (oxysterol binding protein-like 7): (Segmentation:20-25 somites, RNA in situ); (Segmentation:26+ somites, RNA in situ); 1 more
- f10: (Segmentation:20-25 somites, RNA in situ); (Pharyngula:Prim-5, RNA in situ); 1 more
- vox: (Hatching:Long-pec, RNA in situ) PMID:21596840
- zmat1: (Pharyngula:Prim-5, RNA in situ); (Pharyngula:Prim-25, RNA in situ); 3 more
- smtnl2: (Pharyngula:Prim-5, RNA in situ); (Segmentation:26+ somites, RNA in situ); 1 more
- robo1: (Pharyngula:Prim-5, RNA in situ); (Hatching:Long-pec, RNA in situ); 5 more
- bnc2: (Larval:Days 14-20, RNA in situ) PMID:19956727
- atp6v0ca: (Pharyngula:Prim-5, RNA in situ) PMID:17375188
- plpp2b: (Segmentation:20-25 somites, RNA in situ); (Segmentation:26+ somites, RNA in situ); 5 more
- krt4: (Pharyngula:Prim-5, RNA in situ); (Pharyngula:Prim-25, RNA in situ); 9 more
- ripk4: (Pharyngula:High-pec, RNA in situ); (Pharyngula:Prim-15, RNA in situ); 5 more
- c6.1: (Pharyngula:Prim-5, RNA in situ); (Pharyngula:Prim-15, RNA in situ); 3 more
- hsd17b12a: (Pharyngula:Prim-25, RNA in situ); (Pharyngula:Prim-15, RNA in situ)
- gmppb: (Pharyngula:Prim-5, RNA in situ); (Segmentation:26+ somites, RNA in situ); 3 more

Further genes annotated to more specific terms (9):
stat3, anxa1b, elovl7b, cav1, gpx4a, col6a1, gjb8, grhl1, ptch1

Identifier: ZFA:0000105
Parent terms: is a anatomical entity; is a epithelium; part of integument
Child terms with annotated genes: epidermal superficial stratum (16); epidermal basal stratum (10)
